Organism: Mus musculus
Source: miEAA, miRBase Pubmed precursor

microRNAs (32):
- mmu-mir-541
- mmu-mir-539
- mmu-mir-362
- mmu-mir-367
- mmu-mir-494
- mmu-mir-546
- mmu-mir-20b
- mmu-mir-410
- mmu-mir-450a-2
- mmu-mir-382
- mmu-mir-363
- mmu-mir-376b
- mmu-mir-291b
- mmu-mir-376a
- mmu-mir-376c
- mmu-mir-485
- mmu-mir-451a
- mmu-mir-370
- mmu-mir-412
- mmu-mir-377
- mmu-mir-379
- mmu-mir-409
- mmu-mir-133b
- mmu-mir-369
- mmu-mir-542
- mmu-mir-489
- mmu-mir-487b
- mmu-mir-434
- mmu-mir-540
- mmu-mir-547
- mmu-mir-503
- mmu-mir-543

microRNA set: 16274478
